# regulation of superoxide anion generation

Organism: Sus scrofa
Source: Gene Ontology annotations
Aspect: biological process
Evidence codes: IEA electronic annotation; ISS sequence or structural similarity

Any process that modulates the frequency, rate or extent of enzymatic generation of superoxide by a cell.

Genes annotated directly (1):
- SYK (spleen associated tyrosine kinase): involved in, IEA; ISS

Further genes annotated to more specific terms (7):
TYROBP, SOD1, CLEC7A, TGFB1, OLR1, ITGB2, F2RL1

Identifier: GO:0032928
Synonyms: regulation of superoxide release
Parent terms: is a regulation of superoxide metabolic process
Regulates: regulates superoxide anion generation
Child terms with annotated genes: positive regulation of superoxide anion generation (8)
